migraine, familial hemiplegic, 2
Homo sapiens, GenCC gene-disease validity submissions

Identifier: MONDO:0011232

Genes (1):
- ATP1A2 (ATPase Na+/K+ transporting subunit alpha 2): definitive (autosomal dominant, Ambry Genetics); strong (autosomal dominant, Genomics England PanelApp); strong (autosomal dominant, Labcorp Genetics (formerly Invitae)) PMID:12539047 PMID:12805306; definitive (autosomal dominant, G2P) PMID:17435187 PMID:20837964; 1 more
